GO term: regulation of glucagon secretion
Species: Rattus norvegicus
Database: Gene Ontology annotations
Description: Any process that modulates the frequency, rate or extent of the regulated release of glucagon.
Identifier: GO:0070092
Parent terms: is a regulation of peptide hormone secretion
Regulates: regulates glucagon secretion
Child terms with annotated genes: negative regulation of glucagon secretion (5); positive regulation of glucagon secretion (3)
Aspect: biological process
Evidence codes: IEA electronic annotation; ISO sequence orthology; ISS sequence or structural similarity

Genes annotated directly (4):
- Il6 (interleukin 6): involved in, ISS; ISO
- Kcnk16 (potassium two pore domain channel subfamily K member 16): involved in, IEA; ISO
- Pask (PAS domain containing serine/threonine kinase): involved in, ISO
- Syt7 (synaptotagmin 7): involved in, ISS; ISO

Further genes annotated to more specific terms (8):
- Ffar4 (free fatty acid receptor 4)
- Cartpt (CART prepropeptide)
- Lep (leptin)
- Nucb2 (nucleobindin 2)
- Srrm3 (serine/arginine repetitive matrix 3)
- Crh (corticotropin releasing hormone)
- Aimp1 (aminoacyl tRNA synthetase complex-interacting multifunctional protein 1)
- Irs1 (insulin receptor substrate 1)
